Disease: X-linked Alport syndrome
Species: Rattus norvegicus
Database: Rat Genome Database disease ontology annotations
Description: An Alport syndrome that has material basis in mutation in the gene encoding the alpha-5 chain of basement membrane collagen type IV (COL4A5).
Identifier: DOID:0110034
Synonyms: ALPORT SYNDROME 1; ALPORT SYNDROME 1, X-LINKED RECESSIVE; ATS; ATS1; COL4A5-RELATED CONDITION; COL4A5-RELATED DISORDERS
Parent terms: is a X-linked dominant disease; is a Alport syndrome; is a Deafness
Evidence codes: ISO sequence orthology; ISS sequence or structural similarity

Genes annotated directly (5):
- Col4a4 (collagen type IV alpha 4 chain): ISO from ClinVar PMID:12028435
- Col4a5 (collagen type IV alpha 5 chain): ISO from OMIM; ISO from ClinVar PMID:10094548; ISS from MouseDO
- Fn1 (fibronectin 1): ISO from ClinVar PMID:25741868
- Msr1 (macrophage scavenger receptor 1): ISO from ClinVar PMID:12244320
- Zc3h12c (zinc finger CCCH type containing 12C): ISO from ClinVar PMID:25741868
